Relations of Homo sapiens POF1B in MSigDB transcription factor motif sets, through Pathway Commons

POF1B has its expression controlled by ETS1; ETS2; FOXO4; RUNX1.